# MP:0002404 increased intestinal adenoma incidence

Organism: Mus musculus
Source: Enrichr library MGI Mammalian Phenotype 2017
Set type: genes associated with a phenotype

Genes (16):
- Dcc (DCC netrin 1 receptor)
- Pole (polymerase (DNA directed), epsilon)
- Msh6 (mutS homolog 6)
- Mlh1 (mutL homolog 1)
- Men1 (multiple endocrine neoplasia 1)
- Stk11 (serine/threonine kinase 11)
- Tnk1 (tyrosine kinase, non-receptor, 1)
- Pax6 (paired box 6)
- Tcf7 (transcription factor 7, T cell specific)
- Trp53 (transformation related protein 53)
- Smad4 (SMAD family member 4)
- Ctnnb1 (catenin beta 1)
- Apc (APC, WNT signaling pathway regulator)
- Pold1 (polymerase (DNA directed), delta 1, catalytic subunit)
- Nuak2 (NUAK family, SNF1-like kinase, 2)
- B3gnt6 (UDP-GlcNAc:betaGal beta-1,3-N-acetylglucosaminyltransferase 6)
